juxtaparanode region of axon
Gallus gallus, Gene Ontology annotations

A region of an axon near a node of Ranvier that is between the paranode and internode regions.

Identifier: GO:0044224
Synonyms: juxtaparanodal region; juxtaparanode
Parent terms: is a cellular anatomical structure; part of main axon
Aspect: cellular component
Evidence codes: IBA biological aspect of ancestor; IEA electronic annotation

Genes annotated directly (5):
- KCNAB1 (potassium voltage-gated channel subfamily A member regulatory beta subunit 1): is active in, IBA
- CNTN2 (contactin 2): located in, IEA
- KCNA1 (potassium voltage-gated channel subfamily A member 1): is active in, IBA | located in, IEA
- DLG2 (discs large MAGUK scaffold protein 2): located in, IEA
- KCNAB2 (potassium voltage-gated channel subfamily A regulatory beta subunit 2): is active in, IBA | located in, IEA
